Organism: Drosophila melanogaster
Source: FlyEnrichr library GO Biological Process GeneRIF Predicted zscore
Set type: genes predicted for the term from their co-expression with genes already linked to it

Genes (13):
- ana2 (anastral spindle 2)
- Sas-6 (Spindle assembly abnormal 6)
- His2Av (Histone H2A variant)
- fz (frizzled)
- sstn (stepping stone)
- Hpf1 (Histone PARylation factor 1)
- SmD1 (Small ribonucleoprotein particle protein SmD1)
- YL-1 (YL-1)
- Utx (Utx histone demethylase)
- chm (chameau)
- jing (jing)
- Mps1 (Monopolar spindle 1)
- Set8 (SET domain containing 8)

Gene set: central complex development (GO:0048036)
